trans-1,2-dihydrobenzene-1,2-diol dehydrogenase activity (GO:0047115)
Mus musculus, miEAA, GO Annotations indirect mature

microRNAs (4):
mmu-miR-694, mmu-miR-188-5p, mmu-miR-448-5p, mmu-miR-3968
